Retinitis Pigmentosa 7
Homo sapiens, DisGeNET, all sources

UMLS: C1842475
Class: Disease or Syndrome

Score 0.3 or more (2):
PRPH2, ROM1

Score below 0.1, mostly text-mined (5):
IMPDH1 PRPH RHO TST PRPF31
